# Glomerulonephritis, Minimal Change

Organism: Homo sapiens
Source: DisGeNET, all sources
Class: Disease or Syndrome

Score 0.3 or more (1):
NPHS1

Score 0.1 to 0.3 (4):
- EMP2 (epithelial membrane protein 2)
- LAGE3 (L antigen family member 3)
- MAGI2 (membrane associated guanylate kinase, WW and PDZ domain containing 2)
- NUP107 (nucleoporin 107)

Score below 0.1, mostly text-mined (2):
MMP14, NPHS2

UMLS: C1704320
